# monocarboxylate:sodium symporter activity

Organism: Mus musculus
Source: Gene Ontology annotations
Aspect: molecular function
Evidence codes: IDA direct assay; IEA electronic annotation; ISO sequence orthology; ISS sequence or structural similarity

Enables the transfer of a solute or solutes from one side of a membrane to the other according to the reaction: monocarboxylate(out) + Na+(out) = monocarboxylate(in) + Na+(in).

Genes annotated directly (2):
- Slc5a8 (solute carrier family 5 (iodide transporter), member 8): enables, IDA PMID:15322102; IDA PMID:15651982; IEA; ISO
- Slc5a12 (solute carrier family 5 (sodium/glucose cotransporter), member 12): enables, ISS

Further genes annotated to more specific terms (2):
- Slc6a8 (solute carrier family 6 (neurotransmitter transporter, creatine), member 8)
- Slc5a6 (solute carrier family 5 (sodium-dependent vitamin transporter), member 6)

Identifier: GO:0140161
Parent terms: is a organic acid:sodium symporter activity; is a monocarboxylic acid transmembrane transporter activity
Child terms with annotated genes: creatine:sodium symporter activity (1); pantothenate:sodium symporter activity (1)
